# OAZ3

Organism: Homo sapiens
Source: Enrichr library BioPlex 2017
Set type: proteins that physically interact with the named protein or belong to its complex
Resource: http://bioplex.hms.harvard.edu/

Genes (23):
DSG4 CDSN LRRC15 CRYAB HEPHL1 SELENBP1 ME1 TCHH PADI3 FABP4 JUP IL38 LYPLA2 DSG3 DUSP14 TRIM29 LYG2 AZIN1 RGN ODC1 CALHM4 PKP3 ARL8B
